negative regulation of syncytium formation by plasma membrane fusion
Homo sapiens, Gene Ontology annotations

Any process that decreases the frequency, rate or extent of the formation of a syncytium, a mass of cytoplasm containing several nuclei enclosed within a single plasma membrane, by the fusion of the plasma membranes of two or more individual cells.

Identifier: GO:0034242
Parent terms: is a negative regulation of cellular component organization; is a regulation of syncytium formation by plasma membrane fusion
Regulates: negatively regulates syncytium formation by cell-cell fusion
Child terms with annotated genes: negative regulation of myoblast fusion (47)
Aspect: biological process
Evidence codes: IDA direct assay; IEA electronic annotation; IMP mutant phenotype

Genes annotated directly (5):
- ERVFRD-1 (endogenous retrovirus group FRD member 1, envelope): involved in, IDA PMID:23492904; IEA
- ERVH48-1 (endogenous retrovirus group 48 member 1, envelope): involved in, IMP PMID:23492904
- ERVW-1 (endogenous retrovirus group W member 1, envelope): involved in, IDA PMID:23492904; IEA
- MIR515-1 (microRNA 515-1): acts upstream of, IDA (occurs in cytotrophoblast; occurs in trophoblast cell) PMID:27791094
- RAPGEF3 (Rap guanine nucleotide exchange factor 3): involved in, IMP (occurs in placental epithelial cell) PMID:23867755

Further genes annotated to more specific terms (47):
- CFLAR (CASP8 and FADD like apoptosis regulator)
- RPL10 (ribosomal protein L10)
- RPL10A (ribosomal protein L10a)
- RPL11 (ribosomal protein L11)
- RPL12 (ribosomal protein L12)
- RPL13 (ribosomal protein L13)
- RPL13A (ribosomal protein L13a)
- RPL14 (ribosomal protein L14)
- RPL15 (ribosomal protein L15)
- RPL17 (ribosomal protein L17)
- RPL18 (ribosomal protein L18)
- RPL18A (ribosomal protein L18a)
- RPL19 (ribosomal protein L19)
- RPL21 (ribosomal protein L21)
- RPL23 (ribosomal protein L23)
- RPL23A (ribosomal protein L23a)
- RPL24 (ribosomal protein L24)
- RPL27 (ribosomal protein L27)
- RPL27A (ribosomal protein L27a)
- RPL28 (ribosomal protein L28)
- RPL29 (ribosomal protein L29)
- RPL30 (ribosomal protein L30)
- RPL31 (ribosomal protein L31)
- RPL32 (ribosomal protein L32)
- RPL34 (ribosomal protein L34)
- RPL35 (ribosomal protein L35)
- RPL35A (ribosomal protein L35a)
- RPL36 (ribosomal protein L36)
- RPL36A (ribosomal protein L36a)
- RPL37 (ribosomal protein L37)
- RPL37A (ribosomal protein L37a)
- RPL38 (ribosomal protein L38)
- RPL39 (ribosomal protein L39)
- RPL3L (ribosomal protein L3 like)
- RPL4 (ribosomal protein L4)
- RPL41 (ribosomal protein L41)
- RPL5 (ribosomal protein L5)
- RPL6 (ribosomal protein L6)
- RPL7 (ribosomal protein L7)
- RPL7A (ribosomal protein L7a)
- RPL8 (ribosomal protein L8)
- RPL9 (ribosomal protein L9)
- RPLP0 (ribosomal protein lateral stalk subunit P0)
- RPLP1 (ribosomal protein lateral stalk subunit P1)
- RPLP2 (ribosomal protein lateral stalk subunit P2)
- TMEM182 (transmembrane protein 182)
- UBA52 (ubiquitin A-52 residue ribosomal protein fusion product 1)
